Organism: Drosophila melanogaster
Source: Alliance of Genome Resources curated wild-type expression

Genes expressed here (3):
- ple (pale): (adult stage, in situ reporter) PMID:25955970
- nerfin-1 (nervous fingers 1): (embryonic stage 14, in situ reporter) PMID:19056518
- Orcokinin (orcokinin): (third instar larval stage, in situ reporter) PMID:25600008; (third instar larval stage, RNA in situ) PMID:25600008; 1 more

Further genes annotated to more specific terms (98):
- VGlut (Vesicular glutamate transporter)
- en (engrailed)
- Ir76b (Ionotropic receptor 76b)
- amon (amontillado)
- bero (belly roll)
- Root (Rootletin)
- RluA-1 (RluA pseudouridine synthase 1)
- Gr28b (Gustatory receptor 28b)
- futsch (futsch)
- Trim9 (Tripartite motif containing 9)
- lov (jim lovell)
- rho (rhomboid)
- Capa (Capability)
- TrpA1 (Transient receptor potential cation channel A1)
- Dnai2 (dynein, axonemal, intermediate chain 2)
- Gr89a (Gustatory receptor 89a)
- nub (nubbin)
- Dh44 (Diuretic hormone 44)
- nan (nanchung)
- Ddc (Dopa decarboxylase)
- zfh2 (Zn finger homeodomain 2)
- Gpb5 (Glycoprotein hormone beta 5)
- iav (inactive)
- unpg (unplugged)
- exex (extra-extra)
- kn (knot)
- Lk (Leucokinin)
- Gr33a (Gustatory receptor 33a)
- dsx (doublesex)
- gcm (glial cells missing)
- ppk (pickpocket)
- sqz (squeeze)
- Pdf (Pigment-dispersing factor)
- smid (smallminded)
- CCAP (Crustacean cardioactive peptide)
- gsb-n (gooseberry-neuro)
- pdm3 (pou domain motif 3)
- Ih (I[[h]] channel)
- bon (bonus)
- fkh (fork head)
- Gr66a (Gustatory receptor 66a)
- Kdm2 (Lysine demethylase 2)
- odd (odd skipped)
- Cirl (Calcium-independent receptor for alpha-latrotoxin)
- Ir56a (Ionotropic receptor 56a)
- robo1 (roundabout 1)
- tap (target of Poxn)
- Ten-m (Tenascin major)
- Dh31 (Diuretic hormone 31)
- brat (brain tumor)
- Piezo (piezo)
- eg (eagle)
- gsb (gooseberry)
- Burs (Bursicon)
- abd-A
- Pburs (Partner of Bursicon)
- fru (fruitless)
- Ubx (Ultrabithorax)
- ITP (Ion transport peptide)
- shep (alan shepard)
- RapGAP1 (Rap GTPase activating protein 1)
- Gpa2 (Glycoprotein hormone alpha 2)
- Rfx (Rfx)
- dar1 (dendritic arbor reduction 1)
- bun (bunched)
- Abd-B
- ATP7 (ATP7)
- hth (homothorax)
- Rh6 (Rhodopsin 6)
- side-VI (sidestep VI)
- heca (headcase)
- CG5359 (uncharacterized protein)
- SK (small conductance calcium-activated potassium channel)
- Ugt36A1 (UDP-glycosyltransferase family 36 member A1)
- IFT46 (Intraflagellar transport 46)
- ct (cut)
- Dnaaf3 (Dynein axonemal assembly factor 3)
- dimm (dimmed)
- elav (embryonic lethal abnormal vision)
- Vsx1 (Visual system homeobox 1)
- pdm2 (POU domain protein 2)
- ChAT (Choline acetyltransferase)
- Oseg2 (Outer segment 2)
- nompC (no mechanoreceptor potential C)
- fd3F (forkhead domain 3F)
- hb (hunchback)
- Mad (Mothers against dpp)
- Kr (Kruppel)
- HGTX (HGTX)
- dac (dachshund)
- Mip (Myoinhibiting peptide precursor)
- Ilp7 (Insulin-like peptide 7)
- Poxn (Pox neuro)
- hkb (huckebein)
- bbg (big bang)
- Gr28a (Gustatory receptor 28a)
- nab (nab)
- Dnah3 (dynein, axonemal, heavy chain 3)

Structure: abdominal neuron
Any neuron (FBbt:00005106) that has its soma located in some abdomen (FBbt:00000020).
Identifier: FBbt:00001987
Parent terms: is a neuron; part of embryonic nervous system of abdomen; part of nervous system of embryonic/larval abdomen
Child terms with annotated genes: larval abdominal NB2-4 primary interneuron (1); larval abdominal NB2-2 primary motor neuron (1); larval abdominal 1 neuron (4); larval abdominal 2 neuron (4); larval abdominal 3 neuron (5); larval abdominal 4 neuron (4); larval abdominal 5 neuron (6); larval abdominal 6 neuron (11); larval abdominal 7 neuron (3); larval abdominal 8 neuron (3); Pdf neuron of abdominal neuromere (3); adult Ilp7 neuron (4); adult abdominal ventral anterior medial (female) Mip neuron (1); adult abdominal small ventral posterior medial Mip neuron (1); adult abdominal large ventral posterior medial Mip neuron (1); adult abdominal small medial posterior medial Mip neuron (1); larval iag neuron (1); pupal late CCAP neuron (2); adult fruitless vAB3 neuron (2); adult abdominal doublesex neuron (5); larval Va neurosecretory neuron (6); abdominal sensory neuron (53); larval dMP2 Ilp7 neuron (6); larval abdominal ganglion Leucokinin neuron (12); adult abdominal ganglion Leucokinin neuron (6); larval A1-7-innervating VA1 motor neuron (1); VO4-6 motor neuron (1); adult posterior abdominal ganglion neuron (3); larval GPA2/GPB5 neuron of the ventral nerve cord (2); adult GPA2/GPB5 neuron of the ventral nerve cord (1); larval serotonergic abdominal neuron (8); larval abdominal CCAP neuron (7); larval A27e neuron (1)
